Organism: Homo sapiens
Source: Enrichr library Rummagene transcription factors
Set type: gene sets mined from supplementary tables of open-access papers
Resource: https://rummagene.com/

Genes (28):
- ASTN2 (astrotactin 2)
- ATP13A4 (ATPase 13A4)
- BEND4 (BEN domain containing 4)
- BLTP1 (bridge-like lipid transfer protein family member 1)
- BTN2A1 (butyrophilin subfamily 2 member A1)
- BTN2A2 (butyrophilin subfamily 2 member A2)
- BTN2A3P (butyrophilin subfamily 2 member A3, pseudogene)
- CHD6 (chromodomain helicase DNA binding protein 6)
- ENOX1 (ecto-NOX disulfide-thiol exchanger 1)
- FADS2 (fatty acid desaturase 2)
- L3MBTL2 (L3MBTL histone methyl-lysine binding protein 2)
- LRFN5 (leucine rich repeat and fibronectin type III domain containing 5)
- MAPK12 (mitogen-activated protein kinase 12)
- MTHFD1 (methylenetetrahydrofolate dehydrogenase, cyclohydrolase and formyltetrahydrofolate synthetase 1)
- MYO18A (myosin XVIIIA)
- PCLO (piccolo presynaptic cytomatrix protein)
- RBFOX1 (RNA binding fox-1 homolog 1)
- RCN1 (reticulocalbin 1)
- RERE (arginine-glutamic acid dipeptide repeats)
- RPS6KL1 (ribosomal protein S6 kinase like 1)
- RSRC1 (arginine and serine rich coiled-coil 1)
- SHISA9 (shisa family member 9)
- SLC7A9 (solute carrier family 7 member 9)
- SORCS3 (sortilin related VPS10 domain containing receptor 3)
- SOX5 (SRY-box transcription factor 5)
- SPPL3 (signal peptide peptidase like 3)
- TCF4 (transcription factor 4)
- TMEM64 (transmembrane protein 64)

Gene list: PMC9170110-pgen.1010161.s046.xlsx-DEP DBP-nearestGene DBP
Study: PMC9170110
